Gene set: Hamster Insulinoma
Species: Homo sapiens
Database: Harmonizome dataset DisGeNET Gene-Disease Associations
Link: https://www.disgenet.org/browser/0/1/0/C4525496
Set type: disease
Association: gene-disease associations curated from genetic association studies
Measurement: genetic association by data aggregation from genome-wide association and other genetic association studies

Genes (7):
KCNJ5 KCNJ6 KCNJ3 GLS HNF1A GIP KCNJ1
